aspartic-type endopeptidase activity (GO:0004190)
Saccharomyces cerevisiae, YeastEnrichr library GO Molecular Function 2018

Set type: genes annotated to a Gene Ontology molecular function

Genes (9):
- YPS1 (aspartyl protease)
- YPF1 (aspartic endopeptidase)
- YPS5 (Yps5p)
- YPS7 (putative aspartic endopeptidase)
- MKC7 (aspartyl protease)
- YPS6 (aspartyl protease)
- YPS3 (aspartyl protease)
- PEP4 (proteinase A)
- BAR1 (aspartyl protease BAR1)
